# T cell, Brain

Organism: Mus musculus
Source: CellMarker 2.0
Tissue: Brain
Condition: normal

Marker genes (19):
- Cd3d (CD3 antigen, delta polypeptide): experiment (PMID 33686071, 35226341)
- Cd3e (CD3 antigen, epsilon polypeptide): experiment (PMID 34551293)
- Cd4 (CD4 antigen): experiment (PMID 35379934)
- Cd44 (CD44 antigen): experiment (PMID 32702313)
- Cd69 (CD69 antigen): experiment (PMID 32702313)
- Cd8: experiment (PMID 34731000)
- CD8: experiment (PMID 35379934)
- Ctla4 (cytotoxic T-lymphocyte-associated protein 4): experiment (PMID 32702313)
- Icos (inducible T cell co-stimulator): experiment (PMID 32702313)
- Ikzf2 (IKAROS family zinc finger 2): reported as Helios; experiment (PMID 32702313)
- Il1rl1 (interleukin 1 receptor-like 1): experiment (PMID 32702313)
- Il2ra (interleukin 2 receptor, alpha chain): reported as CD25; experiment (PMID 32702313)
- Itgae (integrin alpha E, epithelial-associated): reported as CD103; experiment (PMID 32702313)
- Klrg1 (killer cell lectin-like receptor subfamily G, member 1): experiment (PMID 32702313)
- Mki67 (antigen identified by monoclonal antibody Ki 67): reported as Ki67; experiment (PMID 32702313)
- Nrp1 (neuropilin 1): experiment (PMID 32702313)
- Pdcd1 (programmed cell death 1): reported as PD-1; experiment (PMID 32702313)
- Sell (selectin, lymphocyte): reported as CD62L; experiment (PMID 32702313)
- T-bet: experiment (PMID 32702313)

Cell Ontology: CL:0000084
Papers: A single-cell atlas of mouse brain macrophages reveals unique transcriptional identities shaped by ontogeny and tissue environment. Nature neuroscience 2019 (PMID 31061494) | Induction of immunological tolerance to myelinogenic glial-restricted progenitor allografts. Brain : a journal of neurology 2019 (PMID 31529023) | Sustained Increases in Immune Transcripts and Immune Cell Trafficking During the Recovery of Experimental Brain Ischemia. Stroke 2020 (PMID 32640942) | Microglia Require CD4 T Cells to Complete the Fetal-to-Adult Transition. Cell 2020 (PMID 32702313) | Immune cell profiling of the cerebrospinal fluid enables the characterization of the brain metastasis microenvironment. Nature communications 2021 (PMID 33686071) | CCR2 deficiency alters activation of microglia subsets in traumatic brain injury. Cell reports 2021 (PMID 34551293) | Deletion of Abi3 gene locus exacerbates neuropathological features of Alzheimer's disease in a mouse model of Aβ amyloidosis. Science advances 2021 (PMID 34731000) | RAGE Inhibitors as Alternatives to Dexamethasone for Managing Cerebral Edema Following Brain Tumor Surgery. Neurotherapeutics : the journal of the American Society for Experimental 2022 (PMID 35226341)
